Organism: Homo sapiens
Source: Harmonizome dataset GO Biological Process Annotations 2023
Set type: biological process
Association: gene-biological process associations from curated gene annotations
Measurement: association by literature curation

Genes (7):
EXOSC10, EXOSC2, EXOSC3, EXOSC7, EXOSC8, EXOSC9, ZCCHC7

Set: nuclear polyadenylation-dependent rRNA catabolic process
The chemical reactions and pathways occurring in the nucleus and resulting in the breakdown of a ribosomal RNA (rRNA) molecule, including RNA fragments released as part of processing the primary transcript into multiple mature rRNA species, initiated by the enzymatic addition of a sequence of adenylyl residues (polyadenylation) at the 3' end the target rRNA. (Gene Ontology, GO_0071035)
Link: http://amigo.geneontology.org/amigo/term/GO_0071035
